Organism: Rattus norvegicus
Source: TISSUES (Jensen lab), experiments channel; confidence from 1 to 5 (part 4 of 4)
Aspect: BrendaTissueOBO

Genes annotated directly: confidence 1, BodyMap; MIT, continued:
Zfp639, Zfp652, Zfp668, Zfp687, Zfp688, Zfp715, Zfp717, Zfp746, Zfp764, Zfp771, Zfp786, Zfp787, Zfp800, Zfp821, Zfp827, Zfp830, Zfp846, Zfp865, Zfp867, Zfp873, Zfp949, Zfp956, Zfp964, Zfpl1, Zfyve16,
Zfyve21, Zfyve27, Zfyve9, Zgpat, Zhx1, Zkscan1, Zmat1, Zmat2, Zmat3, Zmat5, Zmiz2, Zmpste24, Zmym1, Zmym3, Zmynd11, Zmynd19, Znf48, Znf740, Znf768, Znfx1, Znhit3, Znhit6, Znrd1as, Znrd2, Znrf2,
Zrsr2-ps1, Zscan2, Zscan20, Zscan21, Zscan22, Zscan29, Zswim1, Zswim3, Zswim4, Zswim5, Zswim6, Zup1, Zwilch, Zxdc, Zyg11b, Zzef1, Zzz3

Genes annotated directly: confidence 2, BodyMap; MIT (1284):
1700012B07Rikl, 1700040F17Rikl, 5330417C22Rik, A0A0G2K2F9_RAT, Aamdc, Aamp, Aard, Abca17, Abcf2, Abcf3, Abhd12, Abhd16b, Abhd17a, Abhd2, Acbd6, Ace, Acot7, Acp4, Acr, Acsbg1, Actg1, Actl11, Acyp1, Adam6, Adissp,
Adk, Adtrp, Agbl4, Agfg1, Agpat1, Agpat2, Agpat3, Ahctf1, Aimp1, Akirin2, Akr1a1, Akr1b1, Akt2, Aldh2, Alkbh3, Amz2, Anapc13, Anapc15, Anapc5, Angel1, Ankrd13a, Ankrd53, Ankrd54, Ankrd61, Ankrd9,
Ap1m1, Ap2a1, Ap2a2, Ap2m1, Ap2s1, Ap3b1, Ap3d1, Apex1, Aplp2, Apoe, Aptx, Aqp8, Arf4, Arfgap3, Arhgdia, Arhgef2, Arih1, Arl1, Arl2, Arl3, Arl6ip1, Arl9, Armc3, Armc9, Arpc2,
Arpc3, Arsa, Art3, Asb1, Asb17, Asb9, Asl, Asns, Aspscr1, Ass1, Atad1, Atg9a, Atoh8, Atosb, Atox1, Atp1b3, Atp5if1, Atp5mc1, Atp5mc2, Atp5mc3, Atp5mf, Atp5pd, Atp5pf, Atp5po, Atp6v0b,
Atp6v0c, Atp6v0d1, Atp6v1e2, Atp6v1f, Atp8a2, Atp9a, Atxn10, Atxn2l, Atxn3, Aup1, Aurka, Baz1a, Bbs1, Bbx, Bcl2l1, Bcl2l12, Bcl7c, Bloc1s1, Bpi, Bpifa3, Brap, Brd3, Brdt, Bri3, Btbd16,
Btf3, Btg1, Bud31, C10h16orf90, C10h5orf47, C11h21orf91, C13h1orf105, C16h10orf53, C16h19orf44, C19h16orf46, C19h4orf51, C1h10orf90, C1h6orf118, C1h9orf40, C20h6orf89, C3h11orf91, C3h20orf96, C3h9orf50, C4h12orf60, C4h2orf42, C4h3orf22, C5h1orf122, C5h1orf174, C5h1orf94, C7h12orf42,
C7h22orf23, C8h11orf65, C8h11orf97, C8h15orf61, Cab39, Cab39l, Camk4, Cand1, Cap1, Cap2, Capn11, Carhsp1, Catsper2, Catsper3, Cbr2l1, Cbx5, Ccdc116, Ccdc124, Ccdc154, Ccdc159, Ccdc182, Ccdc183, Ccdc185, Ccdc187, Ccdc188,
Ccdc24, Ccdc42, Ccdc60, Ccdc63, Ccdc74a, Ccdc87, Ccer1, Ccna1, Ccni, Ccnk, Ccnl2, Ccno, Ccnyl1, Cct7, Cd164l2, Cd320, Cd81, Cdc123, Cdc14b, Cdc20, Cdc50a, Cdca3, Cdca5, Cdca8, Cdk16,
Cdk2ap1, Cdk5rap2, Cdk5rap3, Cdkn2aip, Cdrt4, Cdv3, Cenpv, Cep131, Cep164, Cep19, Cep57, Cep57l1, Cep72, Ces1d, Cfap126, Cfap157, Cfap184, Cfap20, Cfap276, Cfap298, Cfap45, Cfap52, Cfap53, Cfap68, Cfap95,
Cfap97d1, Chchd7, Chct1, Chic2, Chmp2a, Chmp3, Chn2, Chrac1, Churc1, Ciapin1, Cib1, Cibar1, Cidea, Cimap1a, Cimap1b, Cimap1c, Cimap2, Cimap3, Cimip2c, Cimip7, Cirbp, Cklf, Cks2, Clba1, Cldn11,
Cldnd2, Clk3, Clmb, Clmn, Clptm1, Clpx, Cnbd2, Coa3, Cog8, Coil, Col16a1, Col22a1, Comp, Cope, Copg1, Coprs, Cops6, Cops7a, Cops9, Coro1b, Coro2a, Cox17, Cox6a1, Cox7c, Coxfa4l3,
Cpa5, Cpeb2, Cpt1b, Cpt2, Cracd, Creld2, Crem, Crip2, Cs, Csnk1a1, Csnk1d, Csnk2a2, Csnk2a2ip, Cst12, Cst13, Cst9l, Cstl1, Cstpp1, Ctbp1, Ctbp2, Ctsb, Ctsl, Cul3, Cxxc5, Cyct,
Cyld, Cyp51, Cystm1, Cyth2, D3ZG23_RAT, Dad1, Dazap1, Dazap2, Dbi, Dcaf1, Dcaf15, Dcaf8, Dctn1, Dctn4, Dctn6, Dctpp1, Dcun1d1, Dcun1d4, Dcun1d5, Dda1, Ddb1, Ddhd1, Ddost, Ddt, Ddx1,
Ddx39a, Ddx3y, Ddx46, Dedd, Defb24, Defb27, Defb36, Degs1, Desi1, Dgat2, Dhps, Dhx30, Dis3l, Dmrtb1, Dnaaf11, Dnaaf5, Dnaaf8, Dnah17, Dnai1, Dnai2, Dnaja1, Dnaja2, Dnaja3, Dnajb11, Dnajb13,
Dnajb2, Dnajc2, Dnajc21, Dnajc4, Dnajc5g, Dnajc7, Dnali1, Dnm2, Dnpep, Dnttip1, Dpcd, Dpep3, Dpf2, Dpysl3, Drap1, Drc5, Drc7, Drc9, Dusp15, Dym, Dync1i2, Dync1li2, Dync2i1, Dync2i2, Dync2li1,
Dynll2, Dynlrb2, Dynlt2b, Dynlt5, Dyrk1b, Dyrk3, E9PU08_RAT, Ebpl, Edc4, Edf1, Eefsec, Efcab15, Efcab3, Efhd1, Eftud2, Egln2, Ehd1, Ehmt2, Eif1, Eif1b, Eif2b2, Eif2b4, Eif3b, Eif3c, Eif3d,
Eif3f, Eif3k, Eif3m, Eif4a1, Eif4a2, Eif4a3, Eif4b, Eif4e2, Eif4g2, Eif4g3, Eif4h, Elf2, Ell2, Elmod3, Elovl2, Emc10, Enah, Endov, Enkur, Entr1, Ephx1, Epn1, Ercc1, Ergic2, Ergic3,
Erh, Eri3, Erlec1, Espn, Ess2, F1LU05_RAT, F1LUD1_RAT, F1LX92_RAT, Fa2h, Fabp3, Fabp5, Fads2, Faf1, Fam110a, Fam170a, Fam170b, Fam178b, Fam194c, Fam50b, Fam78a, Fam89b, Fam98a, Fancd2os, Fbxo24, Fbxo36,
Fbxo7, Fbxw5, Fdft1, Fhad1, Fis1, Fkbp1a, Fkbp4, Fkbp6, Fkbpl, Flywch1, Fndc11, Fndc8, Frat2, Frey1, Ftl1, Ftmt, Fzr1, G6pc3, Gapdh, Garin1a, Garin3, Garin4, Gbf1, Gde1, Gdi2,
Get3, Gfer, Gfus, Ggn, Glipr1l1, Glipr2, Glt1d1, Glt6d1, Gmcl1, Gmfg, Gnai2, Gnl2, Gnpat, Gosr2, Gpank1, Gpatch2, Gpd2, Gpi, Gpr137, Gps2, Grina, Grk4, Gsk3b, Gstm1, Gstm2,
Gstm6, Gsto2, Gstp1, Gstt3, Gtf2f1, Gtsf2, Gzmn, H2ax, Hapstr1, Haus4, Hax1, Hba-a2, Hba1, Hdac1, Hdgfl2, Hdlbp, Heatr4, Herpud1, Hexa, Hexim2, Hgs, Higd2a, Hipk3, Hipk4, Hirip3,
Hist1h4a, Hmga1, Hmgb2, Hmgcs2, Hnrnpa2b1, Hnrnpk, Hnrnpl, Hnrnpu, Hnrnpul1, Hoatz, Homez, Hook1, Hook2, Hsdl2, Hsfy2, Hsp90ab1, Hspa8, Hspbp1, Hyou1, Hypk, Ide, Ift122, Ift22, Ift27, Ift38,
Ift43, Ift57, Igf2bp3, Igfbp2, Igfbp7, Ik, Il3ra, Il4i1, Ilf2, Ilf3, Impdh2, Inha, Insl6, Ipo13, Ipo4, Iqce, Isca1, Isg20l2, Isyna1, Itm2c, Izumo1, Izumo3, Jmjd8, Josd2, Jpt2l1,
Jund, Kank3, Kansl3, Kars1, Kat7, Katnb1, Kctd10, Kctd19, Kdelr2, Khdrbs3, Kiaa0930, Kif17, Kif27, Kif3a, Kif3b, Kifap3, Kifc3, Klc2, Klc3, Kpna2, Kpna6, Kpnb1, Krt88, Ky, Lamtor2,
Lancl1, Lancl2, Laptm4b, Larp1, Larp1b, Ldhb, Letm2, Lgals1, Lgals3, Lhb, Lias, Lipe, Lkaaear1, Lman2, Lmntd2, LOC100362109, LOC100912321, LOC100912365, LOC102549011, LOC102551035, LOC108349258, Lpcat3, Lpp, Lrrc1, Lrrc41,
Lrrc56, Lrrc63, Lrwd1, Lsm12, Lsm2, Ly6g6c, Lypd9, Lypla1, Lyrm7, Lyzl4, Maea, Maf1, Maged1, Man2a2, Manf, Map2k2, Map4, Mapre3, Marchf2, Mbd3, Mbd3l1, Mcat, Mcm7, Mdc1, Meaf6,
Med10, Med28, Metap2, Mex3d, Mfge8, Mfn1, Mgp, Mgst1, Mif4gd, Misp3, Mlec, Mllt10, Mlph, Morn4, Morn5, Mospd4, Mpi, Mplkip, Mprip, Mroh2a, Mroh8, Mrpl20, Mrpl22, Mrpl37, Mrpl41,
Mrpl54, Mrps18a, Mrps18b, Mrps18c, Mrps34, Mrps5, Msl1, Msl3l2, mt-Nd4l, Mt2, Mt3, Mtch1, Mtfr1, Mtfr1l, Mtnap1, Mtx1, Mycbpap, Mydgf, Myl12a, Myl9, Naca, Nap1l1, Nap1l4, Napa, Nat9,
Ndfip1, Ndufa11, Ndufa12, Ndufa13, Ndufa2, Ndufa7, Ndufa8, Ndufaf8, Ndufb10, Ndufb11b, Ndufb2, Ndufb4, Ndufb5, Ndufb6, Ndufb7, Ndufb8, Ndufb9, Ndufs7, Ndufs8, Ndufv1, Nek2, Nelfe, Nme2, Nme7, Nmt1,
Nmt2, Noa1, Nop10, Nop53, Nop9, Nosip, Noxred1, Npc2, Nsmce1, Nsun2, Nt5c3b, Nudt16l2, Nudt18, Nudt9, Nup153, Nup188, Nup50, Nup62, Nup88, Nxf1, Nxn, Nxt1, Oaz1, Oaz2, Ociad1,
Odc1, Odf4, Ogdh, Oplah, Optn, Osbp2, Osbpl10, Osbpl9, Osgin1, Ost4, Otub2, Otud4, Pa2g4, Pabpn1, Pacc1, Pacs1, Pacs2, Pafah1b1, Pals2, Pam16, Paqr5, Park7, Pbx4, Pcbp2, Pcbp3,
Pcgf5, Pcnp, Pcsk4, Pdcd2l, Pdcd4, Pdhb, Pdia3, Pdia6, Pdk2, Pdpk1, Pea15, Penk, Pes1, Pfdn1, Pfn1, Pfn3, Phc1, Phgdh, Phospho1, Phpt1, Pias1, Pias2, Pias4, Picalm, Pierce1,
Pigp, Pim1, Pin1, Pink1, Pitpna, Piwil1, Pja2, Pkig, Pkm, Pla2g6, Plaat1, Plbd2, Plekhh2, Plekho1, Pmpca, Pnkp, Pnma1, Poldip2, Polr1d, Polr2e, Polr2j, Pomt1, Ppa1, Ppib, Ppip5k2,
Ppm1a, Ppm1b, Ppm1d, Ppm1g, Ppm1j, Ppme1, Ppp1r11, Ppp1r14b, Ppp1r14bl, Ppp2cb, Ppp2r2b, Ppp2r2d, Ppp2r3b, Ppp2r5c, Ppp3cc, Ppp4c, Prc1, Prdx2, Prdx4, Prdx5, Prdx6, Prkaca, Prkar2a, Prkcd, Prkcq,
Prkcsh, Prmt7, Prps1l1, Prpsap1, Prr19, Prr22, Prr27, Prss45, Prss54, Prss55, Prss58, Prss59, Psen1, Psenen, Psip1, Psmb1, Psmb5, Psmb7, Psmc1, Psmc3ip, Psmc4, Psmc5, Psmd2, Psmd4, Psmd6,
Psmd7, Psme3ip1, Psmg4, Ptbp1, Ptp4a2, Ptpdc1, Ptpmt1, Pttg1, Pttg1ip, Puf60, Pwwp3a, Pxn, Pxt1, Qrich1, R3hcc1, Rab11b, Rab28, Rab2a, Rab3ip, Rab5c, Rab5if, Rabac1, Rabepk, Rad23a, Rad9b,
Rai14, Ralgps2, Raly, Ramac, Ranbp1, Ranbp3, Ranbp9, Rbm14, Rbm17, Rcc1, rCG_42402, Rchy1, Rdx, Rec8, Reep2, Retreg2, Retsat, Rffl, Rfx2, Rhbdd3, Rhoa, Rhpn1, Ribc1, Rimbp3, Riok3,
Rn50_1_2465.1, Rn50_2_1411.1, Rnf10, Rnf126, Rnf166, Rnf167, Rnf187, Rnf220, Rnf25, Rnf32, Rnf38, Rnpep, Rogdi, Rpa1, Rpl10l, Rpl11, Rpl12, Rpl13, Rpl13a, Rpl14, Rpl15, Rpl17-2, Rpl19, Rpl22, Rpl22l1,
Rpl26, Rpl27, Rpl27a, Rpl29, Rpl3, Rpl31, Rpl34, Rpl35, Rpl37a-ps1, Rpl37l1, Rpl6, Rpl9, Rplp2l2, Rpn2, Rps10, Rps15a, Rps16, Rps2, Rps25, Rps27l, Rps28, Rps3, Rps3a, Rps4x-ps13, Rpsa,
Rrbp1, Rrp1, Rsph10b, Rsph3, Rsph9, Ruvbl2, Samd10, Samd4a, Samd4b, Saraf, Sars1, Saxo1, Saysd1, Scand1, Scd2, Sdcbp, Sdccag8, Sdf2l1, Sdf4, Sdhb, Sdr39u1, Sec13, Sec61a1, Sec61b, Sec61g,
Selenos, Selenov, Septin12, Septin2, Serbp1, Serpina5, Sertad2, Setl2, Sf3b2, Sf3b4, Sf3b5, Sfnl1, Sgta, Sh3bgrl3, Sh3rf2, Sharpin, Shbg, Sil1, Sipa1l1, Sirt2, Skic2, Slain2, Slc16a6, Slc16a7, Slc22a5,
Slc25a3, Slc26a8, Slc2a8, Slc30a3, Slc35g3, Slc3a2, Slc41a3, Slc6a21, Smap1, Smarca4, Smarcd2, Smc4, Smc6, Smim14, Smim24, Smpd5, Snrnp200, Snrnp70, Snrpb, Snrpc, Snrpd2, Sorbs3, Sox5, Spaca4, Spag16,
Spag8, Sparc, Spata31, Spata45, Spata6l, Spatc1, Spint2, Spmap2l, Spmip10, Spmip5, Spnl1, Spnl2, Sppl2c, Spsb3, Sqstm1, Sri, Srpk1, Srpk2, Srrd, Srrt, Ssna1, Ssr1, Ssr2, Ssrp1, Ssx2ip,
Stambp, Stip1, Stk11, Stk25, Stk39, Stmn1, Stmp1, Stom, Stpg3, Strada, Strn4, Stt3b, Stx18, Stx5, Suclg1, Sufu, Sugp2, Sumo2, Sun5, Supt5h, Svbp, Svip, Syce1, Syce1l, Sympk,
Syngr4, Sypl1, Tacc3, Tada3, Taf3, Tbata, Tbp, Tbrg1, Tcam1, Tcf25, Tchp, Tdrd1, Tdrp, Tecr, Tekt5, Tektip1, Tektl1, Tent4b, Tescl, Tesmin, Tex101, Tex261, Tex36, Tex44, Tex46,
Tf, Thap4, Thoc5, Thoc7, Timm44, Timm50, Timp2, Tkfc, Tlk2, Tm2d2, Tmbim1, Tmc5, Tmcc1, Tmed10, Tmed4, Tmem120a, Tmem134, Tmem147, Tmem175, Tmem184a, Tmem190, Tmem191c, Tmem205, Tmem210, Tmem214,
Tmem217, Tmem232, Tmem248, Tmem259, Tmem270, Tmem53, Tmem89, Tmod1, Tnfaip2, Tom1, Tomm22, Tomm6, Tor1aip1, Tox4, Tp53tg5, Tpm3, Tprg1l, Tprn, Tpst1, Traf2, Trafd1, Trim17, Trim36, Trmt1, Trmt112,
Trpc4ap, Tsbp1, Tsc22d1, Tsga10ip, Tst, Ttbk1, Ttbk2, Ttc1, Ttc12, Ttc23, Ttc29, Ttc7a, Ttll5, Tuba4a, Tubb3, Tubg1, Tufm, Tusc3, Twf2, Txn2, Txndc12, Txndc2, Txnip, U2af1l4, U2af2,
Ubac2, Ubap2l, Ube2d2, Ube2g2, Ube2i, Ube2j2, Ube2l3, Ube2m, Ube2v2, Ubl3, Ubl5, Ubl7, Ubqln1, Ubr4, Ubxn1, Ubxn10, Ubxn11, Uchl1, Uchl5, Uqcrc1, Uqcrh, Usp12, Usp15, Usp19, Usp30,
Usp44, Vapa, Vars1, Vash2, Vasp, Vcf1, Vcp, Vim, Vps28, Vps4a, Vrk3, Wasf2, Washc3, Wbp2, Wdr1, Wdr18, Wdr31, Wdtc1, Wfdc10a, Xkr8, Xpnpep1, Xpo6, Xrra1, Ybx1, Ydjc,
Yipf5, Yipf6, Ywhae, Zbtb22, Zc3h14, Zc3h15, Zcchc13, Zdhhc25, Zdhhc5, Zfp217, Zfp239, Zfp37, Zfp414, Zfp428, Zfp451, Zfp474, Zfp541, Zfp61, Zfp654, Zfp672, Zfp819, Zfp91, Zftraf1, Zmynd10, Zmynd12,
Zmynd15, Znhit1, Znhit2, Znrd1as1, Znrf1, Zpbp2, Zpr1, Zswim2, Zwint

Genes annotated directly: confidence 3, BodyMap | confidence 2, MIT (585):
1700009N14Rikl, 1700012A03Rikl, 1700013D24Rikl, 1700013G24Rikl, 1700092M07Rik, 1700123L14Rik, 2610318N02Rikl, Abhd4, Abhd8, Acrbp, Acrv1, Acsbg2, Acsl1, Actl7a, Actl7b, Actl9, Actr10, Actr1a, Actrt3, Adad1, Adam2, Adam24, Adam3, Adam32, Adam5,
Agbl2, Agbl5, Aif1, Ak8, Akap1, Akap12, Aldoart2, Allc, Aqp11, Aqp7, Arl2bp, Arl4a, Armc12, Arrdc5, Asb13, Ash2l, Asnsd1, Atl3, Atp1a4, Atp5f1a, Atp5f1b, Atp5me, Atp5mg, Atp6v1d, Atp6v1g1,
Aven, Bag1, Bag6, Bbip1, Bbof1, Bcap29, Bcl2l14, Bsg, Bspry, Btbd1, Btbd10, Bzw1, C10h17orf107, C11h3orf38, C15h8orf74, C19h16orf95, C2h1orf56, C2h4orf17, C4h12orf71, C4h2orf81, C5h1orf185, C5h8orf88, C8h11orf71, C8h3orf62, C9h2orf69,
Cabcoco1, Cabs1, Cabyr, Cage1, Calm1, Calm2, Calm3, Calr, Calr3, Caprin1, Capza3, Capzb, Catspert, Cby2, Ccdc179, Ccdc181, Ccdc30, Ccdc54, Ccdc70, Ccdc7b, Ccdc91, Ccdc92, Cchcr1, Ccin, Ccl26,
Cct2, Cct3, Cct4, Cct5, Cct6b, Cct8, Cdca2, Cdkn3, Cds1, Cdyl, Cep295nl, Cep63, Cep85l, Cetn1, Cetn4, Cfap144, Cfap161, Cfap206, Cfap36, Cfap69, Cfap90, Cfap97, Cfl1, Chchd3, Chl1,
Chrne, Cimip1, Cimip2a, Cimip3, Cimip6, Cisd1, Clgn, Clip4, Cnbp, Cnot1, Cog6, Commd3, Cops4, Cops5, Cox4i1, Cox5a, Cox6c, Cox7a2, Csnk1g2, Cst3, Cst8, D3ZDY5_RAT, D3ZZP6_RAT, Daw1, Dcaf12,
Dcaf6, Dctn2, Ddx20, Ddx25, Ddx4, Ddx5, Defb33, Diablo, Dnaja4, Dnajb1, Dnajb4, Dnajb6, Dnajb7, Dnajb9, Dnajc15, Dnajc18, Dnajc5b, Dpy19l2, Dpy30, Drc1, Dynlt1, Dynlt2, Dzip1, Eef1b2, Eef2,
Efcab10, Efcab6, Efhc1, Eif2s1, Eif2s2, Eif3g, Eif3l, Eif5, Eif5a, Elof1, Eno1, Erhl1, Erich3, Exosc5, F1LVJ9_RAT, Fabp12, Fam107b, Fam161a, Fam187b, Fam209a, Fam216a, Fam220a, Fam221b, Fam227b, Fam228a,
Fam229a, Fam24a, Fam24b, Fank1, Fbp1, Fbxo30, Fbxo39, Fdps, Fem1b, Fhl5, Fimp1, Flacc1, Fscb, Fscn3, Fuca1, Fyttd1, Galntl5, Garin1b, Garin2, Garin5a, Ggnbp2, Ghitm, Gk2, Gkap1, Glrx2,
Glrx3, Glyctk, Gmps, Golga6l9, Gpat4, Gps1, Gsta1, Gstt4, Gtf2a1l, Gtsf1, Gykl1, H1f7, H2al3, H2ap, H2az1, H2bl1, H3f3a, H3f3b, Habp4, Hadha, Hadhb, Hagh, Haspin, Hemgn, Hint1,
Hmgb4, Hmox2, Hnrnpf, Hsbp1, Hsp90b1, Hspa1l, Hspa4l, Hspa5, Ica1, Ift46, Ift74, Immt, Insl3, Ip6k1, Ipo5, Iqcf1, Iqcf5, Iqub, Iscu, Itm2b, Izumo4, Jkampl, Jpt1, Kat8, Kcmf1,
Kif2b, Kif2c, Klhdc3, Klhl10, Knstrn, Lamp1, Laptm4a, Lca5l, Ldha, Ldhc, Liat1, Limd2, LOC100359951-2, LOC100909977, LOC102550160, LOC300308-2, Lpin1, Lrrc18, Lrrc27, Lrrc8b, Lrrfip2, Lrriq3, Lyar, Lyzl1, Lztfl1,
M0R5J6_RAT, M0R6X0_RAT, Mael, Map1lc3a, Mapk6, Marchf11, Marchf7, Mdm2, Meig1, Mfap3l, Mgll, Micos10, Micos13, Mkrn1, Mlf1, Mnmip1, Morn2, Morn3, Mpc2, Mroh2b, Mrpl58, Ms4a14, Ms4a5, Msantd5, mt-Nd3,
Mtx2, N4bp2l2, Nasp, Nbr1, Ncoa4, Ndufa5, Ndufa6, Ndufaf3, Ndufs2, Ndufv2, Nectin3, Nedd8, Nme5, Nphp1, Npm1, Npm3, Nrdc, Ntpcr, Nudt4, Nup35, Nupr2, Oscp1, Oser1, Pabpc2, Pabpc6,
Paip2, Pbp2, Pcmt1, Pcna, Pdcd5l1, Pdcl2, Pdilt, Pdzk1ip1, Pfdn5, Pgam2, Pgk2, Pgp, Phospho2, Phyhipl, Pkib, Plcz1, Plekha5, Pmfbp1, Pmpcb, Polb, Polr2k, Ppp1cc, Ppp1r2, Ppp1r2l1, Ppp1r36,
Ppp2r3c, Ppp3r2, Ppp4r1, Prkar1a, Prm2, Proca1, Prss37, Prss46, Prxl2a, Psap, Psma6, Psmb4, Psmc2, Psmc3, Psmd8, Psmf1, Ptges3, Ptpa, Pwwp2b, Qrich2, Rab3il1, Ran, Rangap1, Rangrf, Rasef,
Rb1cc1, Rbis, Rbm44, Recql, Resp18, Rfc4, RGD1560720, RGD1563302, Rgs22, Rhoal1, Ribc2, Riiad1, Rn50_13_0839.3, Rnaseh2a, Rnf138, Rnf139, Rnf148, Rnf151, Rnf181, Rnf19a, Rnf19b, Rnf4, Ropn1, Rpl18, Rpl21,
Rpl23, Rpl24, Rpl30, Rpl32, Rpl36al-2, Rpl4, Rpl5, Rplp0, Rplp1, Rpn1, Rps11, Rps12, Rps13, Rps14, Rps17, Rps18, Rps23, Rps24, Rps27, Rps29, Rps5, Rps7, Rtraf, Samd13, Saxo4,
Scp2d1, Sem1, Septin10, Serf1, Serf2, Serinc3, Serpina1, Sgf29, Sgms1, Sh3gl3, Sh3glb1, Shcbp1l, Sin3b, Skp1, Slc25a39, Slfnl1, Smg9, Smim23, Sod1, Sofu1, Sord, Spaca1, Spaca3, Spaca9, Spag6,
Spam1, Spata1, Spata19, Spata21, Spata24, Spata3, Spata31f3, Spata32, Spata33, Spata4, Spata46, Spata7, Spata9, Spcs1, Spem1, Spesp1, Spmap2, Spmip4, Spmip6, Spmip9, Spz1, Sqor, Srsf5, Ssmem1, Stag3,
Stard10, Stard6, Stat1, Stk33, Stpg4, Sub1, Sucla2, Sumo1, Supt3h, Swi5, Sycp3, Taf10, Tax1bp1, Tbc1d20, Tbc1d21, Tbca, Tbpl1, Tcea2, Tcp1, Tdrd6, Tekt1, Tekt2, Tekt3, Tekt4, Tent5c,
Tex35, Tgap1, Thop1, Thumpd3, Tmbim4, Tmbim7, Tmco2, Tmco5a, Tmem247, Tmem30c, Tmem97, Tmsb15b2, Tmsb4x, Tomm7, Tppp2, Tpt1, Tram1, Trim28, Trim37, Trim80, Trip12, Tspan6, Tssk1b, Tssk2, Tssk3,
Ttc39d, Ttll10, Tuba8, Txndc8, Ube2d2b, Ube2d3, Ube2f, Ube2s, Ubqln3, Ubqln5, Ubqlnl, Ubr5, Ubtd1, Ubxn6, Uqcc2, Uqcr11, Uqcrfs1, Usp1, Usp2, Usp50, Usp7, Vdac2, Vdac3, Vps26a, Wdr35,
Wdr38, Wdr48, Yeats4, Ypel1, Ywhaz, Zbbx, Zfand4, Zfp52, Zfp597, Zpbp

Genes annotated directly: confidence 1, BodyMap | confidence 0, MIT (767):
Enox1, Vegfb, LOC100360933, Hyal1, Gucy1a1, Sppl2a, Tc2n, Slc26a2, Cubn, Luzp4, Ttc17, Kitlg, Tgds, Mtmr11, Cxcl10, Or10al5b, Brca2, Hiat1-ps1, Angptl7, Rn50_1_1362.2, Fgf7, Ubash3b, Ibtk, Gpc1, Zfp696,
Vom1r42, Map3k5, Rhd, D3ZQ91_RAT, Wdr76, Dcaf17, Rmdn1, Tmtc2, Zc3h12c, Sult2b1, Dpm3, Ano5, H3c1-2, Slc7a2, Cavin4, Acss3, LOC102546572, M0RA66_RAT, Cd177l2, Pkml1, D3ZMV2_RAT, Man1a1, Lysmd3, Spred1, D3Z874_RAT,
Smokwl5, Nek6, Odr4, Mb, Ints2, Fabp4, Ncald, Elf5, Mme, 2610008E11Rikl, Dse, Dennd4b, Myom2, Mmut, Ppp2r3a, Zfp353, Klhl4, Smim10l1, Zfp39, Homer1, M0RBX4_RAT, Nmi, Atp11c, Rcbtb1, Itih3,
Obox2l1, Stau2, Zfp77, Abca15, D3ZXG1_RAT, Heatr5a, Txlng, Zfp266, Pnpt1, Zdbf2, Itgav, M0R701_RAT, Atp10d, C1qb, Zfx, Tmem273, Mill1, C1galt1c1, Thbs1, Pde4b, Agps, Dhx33, Pggt1b, Ncr3, Crb1,
H1f4, Eml6, Ercc6l, Bmal1, Lime1, Or1f20, Trappc2, Casq1, Camkk2, Zfp120, Tbx15, Slc35e3, Pign, C10h17orf75, Pigy, LOC680227, Txndc16, Pla2r1, D3ZKL6_RAT, Cpa2, Klra1, Ago3, Lto1, Zfp445, Mcf2,
Bbs10, Msh4, Svs5, Vps50, F1LPW6_RAT, Rbsn, Akr1c14, Pdcl, Ccdc126, Gbp7, Anxa1, Cyp39a1, Rnf213, Prune2, Chrna7, Cers6, Ybey, Dgkg, Nr3c1-2, Gla, Mybph, Abl1, Htr2b, Gabrg1, Pbx1,
LOC257650, Ctss, Clstn3, Evi2a, Katnbl1, Slc25a14, Map3k20, Commd5, Zdhhc21, Pgm3, Ipmk, LOC100910078, M0RDV6_RAT, Micu3, LOC100911776, Qki, Prmt3, Zfp53, Serpinb9, F1M4C6_RAT, Trio, Fan1, F1M5G7_RAT, Alg10, Zfp68,
Clec10a, Mfsd8, Tubgcp4, F1M6N1_RAT, C2cd5, Ildr2, D4A241_RAT, LOC684762-3, Sphkap, Pcdhga1, Elmo3, Hecw1, Extl1, Cdh17, RT1-T24-4, Dclre1c, F1LT46_RAT, Hacd1, Rtn4rl2, Ly75, Gas2, 4930480E11Rikl, Gucy1a2, M0RDI7_RAT, Erap1,
Entpd1, Napb, Rhobtb3, Kbtbd3, Sulf1, Ofd1, Esco2, Nrp1, Zgrf1, Magea8, Cpq, Parp14, Nell1, Bmpr2, Myo1b, Snx7, Saxo2, Mrpl36, Lhfpl2, Trpa1, Tatdn1, Itpr1, M0R5F0_RAT, Zfand1, Tspan8,
Slc26a6, Apc, Isl2, Rnf149, Rn50_13_0803.1, Papss2, Cnksr1, Zbtb38, Cntnap5bl1, Aass, Pln, Iho1, Adamts16, Csf1r, Cpne7, Nkiras1, Arsk, Slc30a7, Abhd13, Ipcef1, Gbp2, Arl5a, Xrn1, Lgr6, Mag,
Mgat4a, Tppp3, Gprc5a, Tmem255b, Pik3cb, Ctbs, Zfp532, Acat2l1, Atad5, Ankrd13c, Nexn, H4c14, Trpm1, Tmem68, Lmln, Prkd3, Zfp958, Pde7a, Fgb, Erc2, Nr3c1, F1LTD4_RAT, Cd99l4, Spata31e1l2, Bank1,
M6pr, Brcc3, Map4k5, Zfp267, Cstdc2, D4A829_RAT, Vps13c, Olfml2a, Angptl2, Mtus2, Bivm, Sema3a, Plcb1, Gen1, Aplf, Dlg5, LOC134484260, LOC103690177, Pdha1, Wfdc11, Lrp6, Kiaa0319, Pkd2, Mis18bp1, Ythdc2,
Ugdh, Polq, D3ZQ01_RAT, Rps6ka3, Klrb1f, Cxcl17, Csmd1, Adcy3, Eva1a, Cacnb2, Akap17b, Adpgk, Epyc, Lrrk2, Mob4, Spin1, Dock1, Haus8l2, B3galnt2, C8h19orf38, Rpl17-ps16, Zbtb37, Slc31a2, Zfp708, Tmem87b,
Tfcp2l1, D3ZE74_RAT, Rn50_X_0744.7, Zeb2, Pot1, Ccdc15, Tnfsf13, Lrba, Otogl, Depdc1, Sh3bgrl2, Zbtb41, F1M0I3_RAT, Scube3, Pts, Cdnf, Zfp874b, Scaf11, Zfp3, Tek, Mms22l, Trmt10c, Fbxw17, Atp2a1, Tmtc3,
Plekhs1, LOC102547954, Zfp292, Mx2, Phtf2, Mbnl1, Blvra, Il18, Mettl8, Pcdhga10, Zcchc4, Mto1, Abi3bp, Stag2, Ric8b, Rora, Txk, Kdm4c, Cemip2, Armh3, Akap9, Fam169b, Paics, Ddc, D3Z884_RAT,
Jmjd4, Ric3, Brwd3, Pdc, Tmem14a-2, Ocrl, Zfp692, Eid2b, Slc23a2, Washc4, Adamts6, Mgme1, Pgm2, Acad10, Zfp317, D3ZKG6_RAT, Spock3, Tg, E9PU86_RAT, Ncf1, Zfp12, Rnf170, Lyn, Il1a, Zfp2,
Zfp870, Zfp606, Apol11a, Limd1, Zfp950, Steep1, Tbk1, Tp53inp1, Maob, Trim65, Bhmt, Adat1, Inhca, Osgepl1, Ccdc122, Kcnk5, Xiap, Gyg1, Haus3, Rest, Myo5c, Rxfp2, Col28a1, Lgr4, Ndufaf4,
Cwc22, Dlg2, Pip4p2, Ftsj1, Serinc4, Zfp78, Mog, Tpd52l3, Gabpb1, Scai, Ces5a, Acot9, Nhlrc2, Prkacb, Ifi27l2a, Rn50_13_0849.2, Acap1, Pclaf, Rrp8, Pms1, Steap4, Slc35f5, Usp31, Epm2aip1, Lig4,
Clca4l, Ms4a1, Gzf1, Grk5, Eif2ak2, Ptprd, Ccnb3, Rictor, Kmt2a, Lpar6, Tgfbr2, Rarres1, Eno3, Cflar, Col23a1, Pdik1l, Hfm1, Lims1, Angptl1, Ttc33, Fyb2, Ccdc106, Bmper, Dram2, Mrpl40,
Grm8, M0R6V5_RAT, Tceanc, Cped1, Fmo2, Wrn, Smug1, Cyp20a1, Bclaf3, Gal3st3, Ano4, Bex1, Phkb, Map9, Dnah11, Spopfm2l1, Cd24, Tagap, Wdr75, Dhdh, Nkx2-4, Elovl7, Tlcd3a, Mppe1, Senp7,
Cep97, Zfp14, Myt1l, Bcl2a1, Rttn, Tmed8, Tbc1d12, Rbm39, Zfp560, Rrm2l1, Or1j16b, Gnl3l, Elmod2, Nipa1, Lars2, Cdkl4, Irf6, Klhl5, Cpe, Zfp711, Guf1, Tmtc1, Fbn1, Smarca1, Spty2d1,
Sh3tc2, Zfp770, Rn50_X_0744.2, Taco1, Nr3c2, Ctsc, Spacdr, Vxn, Ripk1, Da2-19, Pls3, M0R767_RAT, Mtx3, Cfh, F1LX87_RAT, Heatr3, Fcgr1a, RT1-S3, Slc7a11, H2bc21, 2700097O09Rikl, Gabpb2, Rhoq, Rims1, Zfp146,
Bace1, Tpmt, Pcdhb1, LOC102555453-2, Ppfia2, Cpne3, D3Z940_RAT, Lcor, Arid4b, Poglut2, Gna14, Zbtb40, Zfp136, Pde8b, Ccl17, Lgsn, D3ZN57_RAT, Apool, Pigw, Prkdc, Rskr, Mospd2, Pramex2, Slfn5, Clec2d2l3,
LOC102555377, Afmid, Nrip1, Cd300e, Slc35e4, Acsm5, Usp45, Adat2, Casd1, Ints6l, Col4a3, Grhl2, Srms, Gnrhr, Dicer1, LOC108351137, Zfp418, Trpm6, Ptprn, Rnf150, Oxct1, Map3k14, F1M8A7_RAT, Prdm5, F1LU03_RAT,
Sgo1, Ids, Rbmx, Zkscan7, Ndufs5-ps2, Apobec2, Mageb4, Slc25a13, Plcb4, Tnni1, Abcg3l3, Usp26, Adcy9, Cyp2e1, Akap13, Ankrd44, Brs3, Sorbs2, Q7TQ77_RAT, Adra1d, Zscan18, Tceal1, Rap2c, Zfp952, Caap1,
Magi3, Ogfrl1, Pak2, Slc25a40, Zfp518a, Pdlim5, Zfp354a, Glce, Arb2a, Ckm, Tmem245, Kcnj16, Pik3r1, Etv6, Zfp664, Mettl15, Stxbp4, Dennd10, Zmym6, Ypel2, Lrig2, Erbb4, Pkd1l2, Med14, Ice1,
Gbp6, Acadsb, Dnajc19, Zfp113, Thap2, Stk3, Tmem87a, Samd5, Zfp748, Tmx3, Tmem170b, Chd9, LOC498836, LOC108349745, Plekhm3, Flrt3, Cfap47, Dgkq, Zfp839, Yipf7, Miip, Zfp566, Manea, Zbtb26, Ttr,
Wdr3, Lifr, Zranb3, Lyset, M0RAW9_RAT, Ric1, Prxl2c, Parp9, M0R7J0_RAT, Fcrl2, Kcnk6, Thada, Cnot6l, Zfp780b-ps1, Tmprss9, Cacna1d, Svil, Kcnh5, Lrrk1, Casp8ap2, Alkbh8, Shprh, Or10al4b, Slfn2, Lin9,
Prl3a1, Gpx8, Alb, Cxadr, Ap1s3, LOC684762-5, Tgfbr1, Ttc14, Zfp322a, Ryr3, Tmem82, Slc71a2, Zfp729, Jade3, Chuk, Senp8, Tbc1d4, Xaf1, Pstpip2, Stox1, Olr1523, Tlcd2, Msantd4, Dpyd, Dzip3,
Cept1, Scg2, Map3k2, Zfp352, C15h8orf58, Ro60, Tyrobp, Magebl1, Atp13a3, Scgb3a1, A0A0G2K5X5_RAT, Pnoc, Eya1, Fam204a, Zdhhc17, Aasdh, Uts2b, M0RCJ6_RAT, H2ac20, Zfp791, Pdss1, Pcdh11x, Kiaa0825, H2bc27, Antxr2,
Gk5, Mtrfr, LOC302192-3, C18h18orf63, Gng2, Rex2l3, Rnaseh2b, Rnf169, Acyp2, Armcx5, Bdp1, Noxo1, Vom2r75, Amt, Eml5, Slc35e2b, Stx7

Genes annotated directly: confidence 0, BodyMap | confidence 1, MIT (828):
Abca2, Abca3, Abca7, Abhd14a, Abhd14b, Ackr5, Acsf2, Actmap, Actn3, Actr3b, Acvrl1, Acy1, Acy3, Adam12, Adam15, Adamtsl4, Adgre5, Adgrv1, Adi1, Aebp1, Aff3, Agap3, Akr1c3l1, Alg1, Alpl,
Ampd2, Ankrd16, Ankrd33b, Ankrd52, Anks6, Ano2, Aoc3, Ap5b1, Ap5s1, Apba3, Apcdd1, Aplp1, Apom, Arhgap23, Arhgap31, Arhgap45, Arhgef1, Armc7, Arrb2, Arvcf, Atp1b2, Atp6v1g2, Atrip, Avp, Avpr1a,
B3gnt8, B4galt3, Bacc1, Baiap2l1, Baiap3, Bax, Bcl2l11, Bcl9, Bcl9l, Bcor, Bcorl1, Bcr, Bean1, Bex2, Bik, Bloc1s3, Bmp8a, Bmp8b, Bmyc, Bphl, Brd4, Btbd19, Btbd2, C10h16orf89, C10h1orf35,
C13h1orf115, C1h11orf86, C1h19orf12, C1h19orf47, C1qtnf1, C1qtnf6, C2, Cabp1, Cad, Caly, Camk2n1, Camsap3, Camta1, Camta2, Cand2, Capn1, Capn15, Card10, Card19, Castor1, Catsperh, Cbarp, Cbr1l2, Cbx6, Cbx8,
Ccdc167, Ccdc3, Ccdc59, Ccdc61, Cck, Ccl5, Ccn2, Ccna2, Cdc25b, Cdc42ep1, Cdc42ep5, Cdca7l, Cdh13, Cdh20, Cdh22, Cdkn1a, Cdpf1, Celf5, Cenpm, Chd7, Chp2, Chrna4, Chrnd, Chsy1, Chtf18,
Cidec, Ckb, Clcn1, Clcn6, Clec3b, Clic3, Cln8, Cmip, Cmklr1, Cmtm7, Cngb1, Cnksr3, Cnn1, Cnnm3, Cnot12, Col1a1, Comtd1, Copz2, Coro1a, Coro1c, Cotl1, Cox4i2, Cpped1, Cpz, Cradd,
Crebl2, Crim1, Crispld2, Crkl, Crmp1, Crtc1, Csdc2, Csf2ra, Csk, Ctdspl, Ctif, Ctnnbip1, Ctxn1, Cx3cl1, Cxcl14, Cyba, Cyp2f4, Cyp2t1, Cyp3a18, Cyp4f4, D3ZJD3_RAT, D3ZKU5_RAT, D3ZU53_RAT, D3ZVY6_RAT, D3ZYR3_RAT,
D4A3A5_RAT, D4A6V3_RAT, D4AAL7_RAT, Dbndd1, Dclk2, Deaf1, Def6, Dennd2a, Dgkz, Dhx35, Dhx37, Dio2, Dipk1a, Dipk1b, Dlg4, Dlx6, Dnase2, Dnm1, Dnmt1, Dpf1, Dph2, Dppa5, Dscam, Dtnb, Dtx1,
Dusp1, Dusp5, Dvl3, Dysf, E2f8, Ebp, Efr3b, Egflam, Egr4, Elk1, Eln, Elp6, Emilin1, Enho, Enpp1, Enpp3, Epb41, Epha7, Ephb1, Ercc4, Erf, Esam, Esr1, Esrp1, Etv1,
Exosc6, Eya2, Ezr, F2rl1, F8a1, Fam107a, Fam222a, Fam222b, Fbln1, Fbln5, Fbrsl1, Fbxl15, Fbxl6, Fbxl7, Fbxo16, Fbxo31, Fbxo41, Fcho1, Fez1, Fgf21, Fgfr1, Flot1, Flt1, Fndc5, Foxa1,
Foxa3, Foxn1, Foxr1, Foxs1, Fpgs, Frmpd1, Fthl17c, Fthl17fl, Fundc2, Fzd2, Gad1, Gadd45g, Galns, Galnt9, Galt, Gemin7, Gfra1, Ggcx, Ggt6, Gja4, Gjb1, Glis2, Gmds, Gmeb2, Gmpr,
Gnb1l, Gne, Gpc2, Gpd1l, Gpr162, Gpr4, Grk6, Gsdmd, Gse1, Guca1a, Gys1, H2ab2, H6pd, Hal, Hapln3, Hcn3, Hdac9, Hmx1, Hnf1b, Hnrnpc, Hnrnph3, Homer3, Hoxd9, Hpcal4, Hps6,
Hs1bp3, Hs2st1, Hs6st1, Hsd17b10, Hsd17b3, Hsf3, Hspb8, Htra3, Hyal2, Iars1, Iba57, Id2, Ier3, Ier5l, Igfbp5, Igsf8, Igsf9, Ikzf5, Ikzf5l1, Il17rb, Il22ra1, Il4r, Impdh1, Inafm1, Inava,
Ins2, Insm2, Irf2bp1, Irf2bp2, Irf2bpl, Irs3, Islr, Islr2, Itga11, Itgb2, Itgb4, Itpkb, Itpkc, Itprid1, Jag2, Jun, Junb, Kank2, Kcnh4, Kcnk12, Kcnk3, Kcnn3, Kctd1, Kctd17, Kdm6b,
Khk, Kif1a, Klc1, Klf12, Klf15, Klf16, Klf6, Klhl26, Klhl29, Klhl35, Kmt5c, Large1, Lbh, Lcmt2, Lemd2, Lgr5, Lig1, Lims2, Lipg, Litaf, Lmo4, Lnx2, LOC102556410, Lox, Lrfn1,
Lrfn4, Lrp10, Lrp5, Lrrc45, Lrrc8c, Lsm11, Ltbp4, Ly6e, Lzts1, M0R5J4_RAT, M0R601_RAT, M0R6U7_RAT, M0R8A4_RAT, M0R8Z6_RAT, M0R9C1_RAT, M0RDZ7_RAT, Madd, Mafb, Maml1, Map1s, Map6, Map7d1, Mapt, Marveld1, Masp1,
Mast3, Mb21d2, Mblac1, Mcm2, Mcoln1, Mcu, Mdga1, Mdk, Med12, Med18, Mefv, Mei1, Men1, Metrnl, Mettl1, Mfap2, Mgat4b, Mgat5b, Mical1, Micall2, Mid1ip1, Mier2, Misp, Mknk1, Mlxip,
Mmp23, Mmp9, Mnt, Moap1, Mobp, Mospd3, Mov10, Mphosph8, Mpst, Mpv17l2, Mras, Mri1, Mrpl49, Mrps2, Msc, Msto1, Mtcl1, Mtss1, Mvb12b, Mxra8, Myo18a, Myo18b, Nacc2, Nat8f5, Ncor2,
Ndn, Nebl, Neurl1, Nfic, Nfkbie, Nherf2, Niban2, Niban3, Ninj2, Nipal2, Nipal3, Nkx2-5, Nme4, Nmnat1, Nmral1, Nnmt, Nol12, Nop14, Nop2, Notch1, Nova2, Npas2, Npc1l1, Npdc1, Nptx1,
Nr0b2, Nr1d1, Nr2f2, Nr2f6, Nr4a2, Nrarp, Nrtn, Nt5c, Nt5dc2, Nt5dc3, Ntn1, Nudt16, Nudt16l1, Nudt6, Nup210, Obsl1, Ocel1, Orai2, Orai3, Osbpl7, Osr1, Osr2, Ovol1, P3h4, Pacsin3,
Palm, Pard3, Pard6b, Parva, Pcbd1, Pced1b, Pcnx2, Pdf, Pdgfrb, Pdlim4, Pdlim7, Pdxk, Pdyn, Pex6, Pf4, Phlda3, Phox2a, Phyhd1, Pias3, Pim2, Pip4k2a, Pip5k1c, Pla2g1b, Plac9, Plat,
Plekhg2, Plekhg5, Plin5, Plod1, Plscr3, Plxdc1, Pmepa1, Pml, Pnpla1, Podxl2, Polr1g, Porcn, Ppard, Ppif, Ppp1r15a, Ppp1r18, Pprc1, Ppt2, Prdm13, Prickle1, Prkd2, Prl7d1, Prob1, Prox1, Prr7,
Prrc1, Prrc2b, Prrg2, Prss22, Prss50, Psen2, Psmb8, Psme1, Psrc1, Ptcd1, Ptges, Ptgfrn, Ptgis, Ptgr3, Ptk7, Ptpn23, Ptpn7, Ptrh1, Pygo2, Qtrt1, R3hdm4, Rab3a, Rab4a, Rab6b, Rad51d,
Rad52, Rai2, Rap1gds1, Rasd2, Rasl11b, Rasl12, Rbm19, Rbm38, Rbms2, Rbpms2, Rcan3, Rcl1, Rcn3, Rem1, Repin1, Rerg, Rflna, Rftn1, Rgl2, Rgma, Rgmb, Rgs7bp, Rhobtb2, Rhog, Rhoxf13,
Rhoxf2b, Rilpl1, Rin3, Ripor1, Rita1, Rlim, Rn50_X_1141.2, Rnf182, Rnf227, Rnf31, Rnpepl1, Rorc, Rpap1, Rps24l7, Rps6ka2, Rps6ka4, Rps6kb2, Rpusd1, Rras, Rrp1b, Rrs1, RT1-A2, Runx2, Rxra, S100a11,
S100a16, S1pr1, Saal1, Sack1g, Sap25, Sbsn, Schip1, Scn1b, Scrn2, Scrt1, Scx, Sdsl, Sec24d, Selenon, Septin8, Serpinf1, Sertad1, Sertad3, Setd1b, Sgca, Sh3bp4, Sh3d19, Sh3gl2, Sh3rf1, Shc2,
Shc3, Shisa5, Shisa7, Shkbp1, Sigirr, Sipa1, Sipa1l3, Skor1, Slc12a9, Slc1a7, Slc25a16, Slc27a4, Slc29a3, Slc35b2, Slc35c1, Slc37a1, Slc38a7, Slc45a1, Slc46a1, Slc49a4, Slc50a1, Slc5a10, Slc61a1, Slc75a1, Slc7a4,
Slc9a1, Slco2a1, Slco3a1, Slit3, Slx1b, Smad1, Smarcd3, Smoc1, Smox, Smpdl3b, Smtn, Smtnl1, Snta1, Snx11, Snx15, Snx8, Sobp, Sohlh1, Sox12, Sox9, Sp2, Specc1, Sphk1, Srd5a3, Srrm4,
Ssh3, St14, St3gal3, Stat6, Stimate, Stk38l, Stoml1, Sts, Stxbp6, Suv39h1, Swsap1, Syngap1, Syngr1, Tacc2, Tango2, Taok3, Tap1, Tbc1d7, Tbc1d9, Tcea3, Tcf21, Tcf4, Tecpr1, Tfe3, Tfeb,
Tgfa, Tgm1, Thap3, Thoc6, Thra, Tinagl1, Tk1, Tle6, Tm7sf2, Tmco4, Tmeff2, Tmem109, Tmem132a, Tmem132b, Tmem132c, Tmem160, Tmem161a, Tmem201, Tmem37, Tmem59l, Tmem88, Tmem9, Tmsb10-ps6, Tnfrsf1a, Tnfsf12,
Tns2, Tob2, Tonsl, Tor1a, Tp53bp2, Tp53i13, Tpbg, Tpbgl, Tpra1, Tradd, Trak1, Trap1a, Trex1, Trim26, Trim3, Trim47, Trim55, Tsen54, Tspan14, Tspan7, Tsr3, Ttc13, Ttc9b, Txnrd2, Ube2d1,
Ubiad1, Ubqln2, Ulk1, Unc45a, Unc80, Unk, Utp14a, Vamp2, Vars2, Vasn, Vil1, Vmac, Vwa1, Vwf, Wdr62, Wdr91, Wfs1, Wipf2, Wipf3, Wipi1, Wnt5a, Wnt5b, Wnt8b, Wtip, Xpa,
Xrcc3, Ybx1-ps3, Zbed3, Zbtb45, Zc3h13, Zcchc10, Zcchc3, Zdhhc14, Zfand2b, Zfhx3, Zfp358, Zfp385c, Zfp394, Zfp395, Zfp521, Zfp580, Zfp593, Zfp691, Zfp707, Zfp710, Zfp777, Zfp93, Zfpm1, Zfr2, Zfta,
Zmiz1, Zmynd8, Znf865

Genes annotated directly: confidence 3, BodyMap; MIT (92):
Actb, Actrt2, Akap19, Akap4, Asrgl1, Atp5f1e, Atp8b3, C1h16orf82, C3h20orf144, Ccdc136, Clpb, Clu, Cmtm2a, Cox5b, Cox6b2, Cox8c, Crat, Crisp2, Csnk2b, Dbil5, Dkkl1, Dnaaf1, Dnajb3, Dnajb8, Dynll1,
Eef1a1, Eef1d, Eef1g, Elob, Fabp9, Fau, Gabarap, Gapdhs, Ggnbp1, Glul, Gpx4, Gsg1, Hils1, Hk1, Hspa2, Hspb9, Iqcf3, Irgc, LOC108351365, Lrrc46, Lrrc51, Marchf10, Mea1, mt-Atp6, mt-Atp8,
mt-Co1, mt-Co2, mt-Co3, mt-Cytb, mt-Nd2, Mt1a, Nt5c1b, Odf1, Odf2, P3r3urf, Pabpc1, Pebp1, Phf7, Phkg2, Plaat5, Prm3, Reep6, Ropn1l, Rpl18a, Rpl39l1, Rpl41, Rps15, Smcp, Spa17, Spata18,
Spata20, Spata6, Spetex2b, Tcp10b, Tcp11, Tmsb10, Tsacc, Tsks, Tssk6, Tuba3a, Tuba3b, Tubb4b, Tulp2, Uba52, Ube2j1, Ybx2, Ybx3

Genes annotated directly: confidence 2, MIT (6):
Rpl23a, Prelid1, C1h11orf42, Lamtor4, Zdhhc12, Rpl10a

Genes annotated directly: confidence 3, BodyMap | confidence 1, MIT (19):
4930488N24Rikl, Adam4, Ankar, Arpp19, Efcab9, H1f1, H2ac1, H2bc1, H4f16, Lgals8, M0RDE0_RAT, Ms4a13, Poteg, Rn50_X_0740.2, Slc2a3, Smim13, Smok, Smokl3, Sycp3l1

Genes annotated directly: confidence 2, BodyMap | confidence 0, MIT (21):
- Birc6 (baculoviral IAP repeat-containing 6)
- Btn2a2 (butyrophilin, subfamily 2, member A2)
- Cdv3l1 (carnitine deficiency-associated gene expressed in ventricle 3 like 1)
- Dmxl1 (Dmx-like 1)
- F1LXX7_RAT
- F1M5V3_RAT
- Gng3 (G protein subunit gamma 3)
- Hist2h4a (histone cluster 2 H4 family member A)
- Hist2h4a-2
- LOC100360087 (ferritin light chain 1-like)
- LOC100361180 (40S ribosomal protein S17-like)
- LOC120096936 (disks large homolog 5-like)
- LOC499136
- M0RAS5_RAT
- mt-Nd4 (NADH dehydrogenase 4, mitochondrial)
- Rpl37 (ribosomal protein L37)
- Rps26l6 (ribosomal protein S26 like 6)
- Sdr9c7 (short chain dehydrogenase/reductase family 9C, member 7)
- Ttc24 (tetratricopeptide repeat domain 24)
- Uevld (UEV and lactate/malate dehydrogenase domains)
- Wnk3 (WNK lysine deficient protein kinase 3)

Genes annotated directly: confidence 2, BodyMap | confidence 3, MIT (8):
- mt-Nd1 (NADH dehydrogenase 1, mitochondrial)
- mt-Nd5 (NADH dehydrogenase 5, mitochondrial)
- mt-Nd6 (NADH dehydrogenase 6, mitochondrial)
- Prr30 (proline rich 30)
- Rpl36 (ribosomal protein L36)
- St6galnac2 (ST6 N-acetylgalactosaminide alpha-2,6-sialyltransferase 2)
- Taf9 (TATA-box binding protein associated factor 9)
- Znrf4 (zinc and ring finger 4)

Term: testis
A typically paired male reproductive gland that produces sperm and that in most mammals is contained within the scrotum at sexual maturity.
Identifier: BTO:0001363
Parent terms: is a male reproductive gland; is a gonad; is a internal male genital organ
